# [heparan sulfate]-glucosamine 3-sulfotransferase activity

Organism: Homo sapiens
Source: Harmonizome dataset GO Molecular Function Annotations 2025
Set type: molecular function
Association: gene-molecular function associations from curated gene annotations
Measurement: association by literature curation

Genes (7):
- HS3ST1 (heparan sulfate-glucosamine 3-sulfotransferase 1)
- HS3ST2 (heparan sulfate-glucosamine 3-sulfotransferase 2)
- HS3ST3A1 (heparan sulfate-glucosamine 3-sulfotransferase 3A1)
- HS3ST3B1 (heparan sulfate-glucosamine 3-sulfotransferase 3B1)
- HS3ST4 (heparan sulfate-glucosamine 3-sulfotransferase 4)
- HS3ST5 (heparan sulfate-glucosamine 3-sulfotransferase 5)
- HS3ST6 (heparan sulfate-glucosamine 3-sulfotransferase 6)

Link: http://amigo.geneontology.org/amigo/term/GO:0008467
